# Central heterochromia

Organism: Homo sapiens
Source: DisGeNET, all sources
Class: Sign or Symptom

Score 0.1 to 0.3 (6):
AKT1 CHN1 PTEN MAFB PNPLA6 COL25A1

Score below 0.1, mostly text-mined (1):
HERC2

UMLS: C4021567
